SU-DHL-16
Homo sapiens, Harmonizome dataset COSMIC Cell Line Gene CNV Profiles

Set type: cell line
Association: gene-cell line associations by copy number variation of gene across cell lines
Measurement: copy number variation by microarray

High copy number (75):
MELTF, BDH1, DLG1, RPL35A, MELTF-AS1, WDR53, LMLN, LRCH3, RNF168, DRC9, TNK2, LOC220729, MIR922, FYTTD1, SDHAP1, DLG1-AS1, MIR4797, ANKRD18DP, FBXO45, RUBCN, MUC4, PPP1R2, MUC20, TFRC, ZDHHC19,
PIGZ, TM4SF19, SENP5, CEP19, NCBP2, TM4SF19-DYNLT2B, LINC00887, DYNLT2B, ATP13A3, PIGX, GP5, LRRC15, NCBP2AS2, LSG1, LINC00885, MIR5692C1, PCYT1A, FAM43A, ACAP2, CPN2, PAK2, SLC51A, UBXN7, XXYLT1, ATP13A3-DT,
TMEM44, HES1, TMEM44-AS1, XXYLT1-AS2, LOC100507391, DPPA2P3, LOC647323, OPA1-AS1, OPA1, PLAAT1, ATP13A5, ATP13A4, MGC2889, FAM157A, SDHAP2, APOD, MIR570, TPRG1-AS2, TP63, TPRG1, LPP-AS2, FLJ42393, MB21D2, LPP, FGF12

Low copy number (4):
MEF2C, DUSP21, DIPK2B, KDM6A
